Organism: Caenorhabditis elegans
Source: WormEnrichr library Anatomic Associations WormBase 2018
Set type: genes associated with an anatomical structure

Genes (11):
- inx-3 (Innexin-3)
- mes-3 (Polycomb protein mes-3)
- mrg-1 (Mortality factor related protein 1)
- nhr-2 (Nuclear hormone receptor family member nhr-2)
- plp-1 (Transcriptional activator plp-1)
- scc-1 (Sister chromatid cohesion protein 1)
- sdz-33 (F-box associated domain-containing protein sdz-33)
- sdz-36 (SKN-1 Dependent Zygotic transcript)
- sdz-4 (F-box domain-containing protein)
- sun-1 (Sun domain-containing protein 1)
- unc-40 (Netrin receptor unc-40)

Gene list: Cpa(WBbt:0006281)
